PMC4988780-pgen.1006011.s004.xlsx-Supplemental Table S4-S4 Table All Significant pQTLs Their Minor Allele Frequencies MAF Designation Of Uniqueness And Predicted Functional Consequences MAF
Homo sapiens, Enrichr library Rummagene transcription factors

Study: PMC4988780
Set type: gene sets mined from supplementary tables of open-access papers
Resource: https://rummagene.com/

Genes (44):
SFTPD VEGFA SORT1 HGF NRCAM IL18 CCL3 TNFRSF10A CCL23 TNFRSF10B FAS CCL24 C3 CCL8 CCL4L2 PECAM1 CCL3L1 HP LTF CCL4 CCL4L1 SPINK1 SELE IL16 AGER
CSTB TNFRSF10D CCL3L3 CXCL6 IL2RA TNFRSF10C SHBG CDH1 CCL15 SERPINA1 GC VWF F7 CCL18 IL6R HPR APOA4 MMP3 CXCL5
